Gene list: Herrmann syndrome
Species: Homo sapiens
Database: Enrichr library Rare Diseases GeneRIF Gene Lists
Set type: genes associated with a disease
Resource: https://www.ncbi.nlm.nih.gov/gene/about-generif

Genes (25):
ATP7A, BGLAP, BMP2, BMPR1A, CRPPA, CST2, DRD2, F8, FABP2, FCGR2A, GFPT1, GUF1, INS, KCNK5, LEP, LMNB2, PPARG, SIGLEC8, SIL1, SLC27A5, SLC6A4, STK11, SYT2, TP53, UGT1A1
